Organism: Homo sapiens
Source: ChEA3 tissue library, urinary
Content: genes co-expressed with the factor in samples of this tissue

Co-expressed genes (300):
THAP6 SLC9B1 DDX50P1 LRRC34 CCDC158 PUS10 ZNF619 CD160 RP11-310N16.1 CTD-2206N4.4 OAZ3 RP11-551L14.4 DRC9 RP11-483G21.3 FRRS1L METTL6 CTD-3006G17.2 NSUN3 RP11-226E21.4 ZNF345 RFTN2 IRGM EFCAB11 AL590235.1 ASB18
LRIG2 MITD1 ZNF876P RP11-386I23.1 CTD-2026D20.3 LIPT1 SPMIP3 PRR23C RP11-503N18.5 ZNF492 CTD-2349B8.1 MTND1P10 DFFB DUSP28 THAP9 PAPOLG ASZ1 RP3-499B10.3 AMD1P4 AGBL4 UQCRHL RP11-597D13.7 RP11-597G23.1 FBXO48 AF111168.1
ZNF969P RP11-820K3.3 TM2D1 ZNF674 ZKSCAN7 ZNF383 AC016712.1 C3orf62 IARS2P1 LRRC37A5P PSMD10P2 CRIPTOP6 GRM6 RP11-52B19.10 ZNF829 ZC3H6 DRC8 RP11-362F19.2 ZNF639 ABHD18 ZNF726 NUP210L DDX59 IZUMO1 GRK4
RP11-490K7.4 HAUS3 TRIM61 TYW5 ZNF599 TMPRSS12 TMEM67 LRRD1 FCRL2 RSPH10B2 TM4SF20 TNFRSF13C ZNF90P1 ZBTB8A FAM151B FER1L5 RP11-531F16.3 MDS2 GUSBP5 BCLAF3 RPS11P6 VENTXP4 MTCO3P21 CEP19 RP13-198D9.4
SRARP TLCD3B ZNF765 RP11-77H9.1 DNAL1 RP11-730A19.5 ZNF891 SPATA21 MAP3K19 EFHB AC136289.1 CFAP299 YWHAQP5 FLJ42102 ADGRD2 NYAP2 CLHC1 NSUN4 RP5-859M6.1 GABPB2 AGO3 TCEANC LETM2 AC156455.2 OCLM
ST7L MPV17L RAD9B SNIP1 CA6 RP11-229P13.2 C2orf15 ART3 AC010886.2 XRN1 TBC1D27P ZNF660 SEPTIN14 MORN3 RP11-809N15.3 ZNF382 ANAPC1P1 CDC20B RP11-33B1.1 SIGLEC10 AC092933.4 C1orf167 C2orf92 MTND2P12 ZNF570
OPRD1 AP006285.1 AP006285.2 NEK5 RP11-101O6.2 ZNF675 ZNF19 SPP2 GFI1B CTD-2245F17.3 IZUMO2 CDH18 DAND5 RP11-1016B18.1 RP11-44F14.1 BRDT ZNF557 SERPINB10 TERB2 ABRAXAS1 PLA2G2C HAMP AMER3 TCEANC2 FNBP1P1
VENTX RP11-286N22.8 ZNF273 RP11-805L22.2 PMCHL1 SCIMP BCAS4 FCF1 ZNF566 GNAI3 CTD-2521M24.4 ZBTB8B CIBAR1P2 INPP5B RP5-961K14.2 DCAF4L1 AC025335.1 PRR27 DPH6 RP11-401N16.2 IGHVII-20-3 CCDC27 ZNF549 CABP4 SBF2
HOATZ ZNF716 G6PC2 PRAM1 SYCP1 CIMIP5 AC105339.1 MTPAP AKR1D1 SLC19A4P NLRP12 AL360294.1 COX18 ZNF548 ZBTB25 RP11-44D5.1 CHST12 SEC22A PNLIPP1 AL365202.1 CCL16 CYP1A2 SLC35A3 NCMAP C9orf85
ASB14 ZNF197 ZNF20 ZNF620 CLEC3A ZNF713 GMEB1 TSPAN10 RP11-681L4.2 DZANK1 OTUD6A NME9 OR7D2 CEP97 FAM227A BEND2 STMND1 RP11-586D19.1 PDE11A RP11-760D2.13 FAM153CP TPTE2P2 TTLL7 LRCH3 ARHGEF38
RSPH10B TLCD2 LGSN SLC33A1 RP11-444E17.6 PSPN ZNF766 TMEM68 SCRN3 ZNF70 ZNF431 CRX IDO2 ZNF684 SPATA31C1 WDR31 P2RX7 FCAR FAAP24 CD300LD XKR5 GRK7 RP11-680E19.1 METTL14 RPP14
PEX5L GTF2IP7 CFAP107 ZNF169 RPL21P135 P2RX5-TAX1BP3 DNAAF10 MTO1 PSTK AC124914.3 MYCBPAP KCTD6 CHST6 ZRANB3 RP11-333E13.4 RP11-347J14.4 RAD51D DNAJB7 AC111200.2 ZNF490 ZNF483 ABHD1 CASP16P DUSP19 YIPF4

Transcription factor: ZNF595 (zinc finger protein 595)
